# NCL

Organism: Homo sapiens
Source: miEAA, NPInter mature

microRNAs (100):
hsa-miR-1-3p, hsa-miR-10a-3p, hsa-miR-1255a, hsa-miR-1255b-5p, hsa-miR-1299, hsa-miR-130a-3p, hsa-miR-130b-3p, hsa-miR-1323, hsa-miR-135b-3p, hsa-miR-138-2-3p, hsa-miR-140-3p, hsa-miR-143-3p, hsa-miR-145-3p, hsa-miR-16-2-3p, hsa-miR-181a-3p, hsa-miR-181b-3p, hsa-miR-181c-3p, hsa-miR-186-3p, hsa-miR-193b-3p, hsa-miR-194-5p, hsa-miR-195-3p, hsa-miR-19a-3p, hsa-miR-19b-1-5p, hsa-miR-19b-2-5p, hsa-miR-203a-3p,
hsa-miR-2052, hsa-miR-2053, hsa-miR-206, hsa-miR-21-3p, hsa-miR-218-2-3p, hsa-miR-219a-1-3p, hsa-miR-221-3p, hsa-miR-224-3p, hsa-miR-23a-3p, hsa-miR-23b-3p, hsa-miR-23c, hsa-miR-29b-1-5p, hsa-miR-29b-2-5p, hsa-miR-302b-3p, hsa-miR-302d-3p, hsa-miR-3065-3p, hsa-miR-3126-3p, hsa-miR-3130-3p, hsa-miR-3148, hsa-miR-3153, hsa-miR-3167, hsa-miR-3169, hsa-miR-338-3p, hsa-miR-340-3p, hsa-miR-342-3p,
hsa-miR-34c-3p, hsa-miR-373-3p, hsa-miR-383-5p, hsa-miR-384, hsa-miR-410-3p, hsa-miR-4261, hsa-miR-4262, hsa-miR-4272, hsa-miR-4315, hsa-miR-450b-3p, hsa-miR-488-3p, hsa-miR-493-3p, hsa-miR-494-3p, hsa-miR-495-3p, hsa-miR-497-3p, hsa-miR-522-3p, hsa-miR-543, hsa-miR-545-3p, hsa-miR-548a-3p, hsa-miR-548d-3p, hsa-miR-548e-3p, hsa-miR-548f-3p, hsa-miR-548n, hsa-miR-548o-3p, hsa-miR-548p,
hsa-miR-548t-5p, hsa-miR-548x-3p, hsa-miR-561-3p, hsa-miR-570-3p, hsa-miR-584-5p, hsa-miR-593-3p, hsa-miR-600, hsa-miR-607, hsa-miR-613, hsa-miR-615-3p, hsa-miR-616-3p, hsa-miR-618, hsa-miR-623, hsa-miR-7-2-3p, hsa-miR-708-3p, hsa-miR-744-3p, hsa-miR-760, hsa-miR-769-3p, hsa-miR-874-3p, hsa-miR-875-3p, hsa-miR-876-3p, hsa-miR-877-3p, hsa-miR-888-3p, hsa-miR-889-3p, hsa-miR-938
